microRNA set: Middle cerebral artery infarction
Species: Rattus norvegicus
Database: miEAA, MNDR mature

microRNAs (144):
- rno-let-7a-5p
- rno-let-7b-5p
- rno-let-7c-5p
- rno-let-7d-3p
- rno-let-7f-5p
- rno-miR-1-5p
- rno-miR-100-3p
- rno-miR-100-5p
- rno-miR-106b-3p
- rno-miR-106b-5p
- rno-miR-107-3p
- rno-miR-10a-5p
- rno-miR-122-5p
- rno-miR-124-3p
- rno-miR-125a-5p
- rno-miR-127-3p
- rno-miR-1298
- rno-miR-1306-5p
- rno-miR-130b-3p
- rno-miR-132-3p
- rno-miR-133a-3p
- rno-miR-133b-3p
- rno-miR-134-5p
- rno-miR-137-3p
- rno-miR-138-2-3p
- rno-miR-139-3p
- rno-miR-139-5p
- rno-miR-140-5p
- rno-miR-142-3p
- rno-miR-142-5p
- rno-miR-145-5p
- rno-miR-146a-5p
- rno-miR-148b-3p
- rno-miR-150-5p
- rno-miR-151-3p
- rno-miR-151-5p
- rno-miR-152-3p
- rno-miR-15b-5p
- rno-miR-16-5p
- rno-miR-181c-5p
- rno-miR-181d-5p
- rno-miR-182
- rno-miR-18a-5p
- rno-miR-1912-3p
- rno-miR-1949
- rno-miR-195-5p
- rno-miR-199a-3p
- rno-miR-199a-5p
- rno-miR-204-5p
- rno-miR-205
- rno-miR-206-3p
- rno-miR-207
- rno-miR-20a-5p
- rno-miR-20b-3p
- rno-miR-20b-5p
- rno-miR-21-5p
- rno-miR-210-3p
- rno-miR-212-3p
- rno-miR-214-3p
- rno-miR-215
- rno-miR-22-3p
- rno-miR-222-3p
- rno-miR-223-3p
- rno-miR-23a-3p
- rno-miR-23a-5p
- rno-miR-23b-3p
- rno-miR-25-3p
- rno-miR-26b-5p
- rno-miR-27a-3p
- rno-miR-27b-3p
- rno-miR-290
- rno-miR-291a-5p
- rno-miR-292-3p
- rno-miR-292-5p
- rno-miR-297
- rno-miR-298-5p
- rno-miR-300-5p
- rno-miR-30a-3p
- rno-miR-30a-5p
- rno-miR-30c-1-3p
- rno-miR-30c-2-3p
- rno-miR-30d-5p
- rno-miR-30e-5p
- rno-miR-32-5p
- rno-miR-320-3p
- rno-miR-324-3p
- rno-miR-324-5p
- rno-miR-327
- rno-miR-330-5p
- rno-miR-331-3p
- rno-miR-335
- rno-miR-338-3p
- rno-miR-339-5p
- rno-miR-341
- rno-miR-342-3p
- rno-miR-342-5p
- rno-miR-343
- rno-miR-345-3p
- rno-miR-345-5p
- rno-miR-346
- rno-miR-347
- rno-miR-34a-5p
- rno-miR-34b-3p
- rno-miR-34c-5p
- rno-miR-350
- rno-miR-352
- rno-miR-3573-3p
- rno-miR-361-5p
- rno-miR-374-5p
- rno-miR-375-3p
- rno-miR-376b-3p
- rno-miR-376b-5p
- rno-miR-377-3p
- rno-miR-378a-3p
- rno-miR-382-3p
- rno-miR-382-5p
- rno-miR-383-5p
- rno-miR-409a-3p
- rno-miR-423-3p
- rno-miR-425-5p
- rno-miR-433-3p
- rno-miR-448-3p
- rno-miR-451-5p
- rno-miR-483-3p
- rno-miR-484
- rno-miR-487b-3p
- rno-miR-494-3p
- rno-miR-495
- rno-miR-503-3p
- rno-miR-532-3p
- rno-miR-532-5p
- rno-miR-541-5p
- rno-miR-543-5p
- rno-miR-652-3p
- rno-miR-671
- rno-miR-760-5p
- rno-miR-764-3p
- rno-miR-874-3p
- rno-miR-879-5p
- rno-miR-92b-3p
- rno-miR-93-5p
- rno-miR-98-5p
- rno-miR-99a-5p
- rno-miR-99b-5p
